# MLF2

Organism: Homo sapiens
Source: Harmonizome dataset Pathway Commons Protein-Protein Interactions
Set type: interacting protein
Association: protein-protein associations from low-throughput or high-throughput protein-protein interaction data
Measurement: association by data aggregation

myeloid leukemia factor 2.  (NCBI Entrez Gene Database, 8079)

Genes (682):
SRP72, COPA, HSPA4L, FANCI, CEP170B, ATXN10, CRAT, ERP44, HEATR1, H1-3, RARS1, LAGE3, ABHD12, DPM1, RPLP1, TMED2, GYS1, LZTR1, YWHAE, RCN1, LMAN1, USP19, DNTTIP2, RPL8, GTF3C1,
HSPA6, RPL7A, STK11, NUP85, NDUFA5, NLRP12, ZMPSTE24, IRS4, HACD3, CCT4, RPS17, RUVBL1, XRCC6, NDUFAF4, MAGED1, SEC22B, HSPBP1, PPP6C, STT3A, TXLNG, TMPO, CIAO1, DNAJC9, RPL31, RPS8,
SCO2, POP1, PPP2CA, ATAD2, CD93, UQCRC1, EIF3I, ERCC3, RANBP1, TRAP1, RB1, SLC7A5, HM13, IK, RPS6, RBBP4, PELO, HADHA, KDM1A, FKBP8, LRPPRC, TUBB6, RBM12B-AS1, SF3A1, AUP1,
YLPM1, HADHB, ACOT8, MLLT11, PRKDC, ATP5PB, EPHX1, HIGD1A, RPL21, FOXK2, TUBB3, BAX, SNW1, NDUFA10, SPTLC1, SON, P4HA1, MAP3K5, RPS9, LAMP1, KIF15, MBD3, ATG2B, CLTC, AAR2,
SLC3A2, OSGEP, RAD50, NIPSNAP1, RAB10, TMED10, RAB14, STXBP2, SRSF2, VAMP3, PCYOX1, FLNC, AIFM1, PSMC4, PARS2, CAD, RPS18, RAB21, H1-10, S100A11, CALU, EPRS1, SF3B3, AFG3L2, BAG1,
MSH6, RUNX1, SOX2, EEF1G, LRBA, GNB5, COXFA4, RB1CC1, POLDIP2, XRCC5, USP7, SNRPA, RAB6A, HSPA1B, RPL29, CYB5B, RPL24, RPLP0, HNRNPA0, SYNCRIP, PDCD11, CCT2, DHRS7, CDK1, VCP,
RCOR2, SLC2A1, RPS7, RIF1, ATP5MF, ATP5F1A, HUS1B, MTA1, PSMC5, MCM5, DDB1, CHP1, ERBB2, SLC37A4, GCDH, BAG2, SLC25A42, EBNA1BP2, CCT7, AURKB, POLR2A, SLC25A19, SLC25A1, TIMM23, DNAJB1,
SNRPB2, TUBA1C, DFFA, HNRNPM, RPL27, PCBP2, RPL3, CYB5R3, DICER1, SYNJ2BP, CLPP, IQGAP2, DNM3, TCP1, TNPO3, PCBP1, ATP5PD, P4HA2, ETV5, SYNE2, LTN1, ANKRD50, NUP153, CPT1A, DNAJB4,
UQCRC2, C3, ZNF326, HSP90AA1, NAP1L1, GFPT1, RCN2, BDH1, HUWE1, DDOST, CLPB, IARS1, WDR33, ALYREF, ILF3, COX4I1, SFXN1, RPS27, TOMM70, HHIP, FLCN, SIM2, SNRNP200, PRKAB2, PPP2R1B,
CIAO2B, EEF2, PRPF8, TNPO2, PGRMC1, GET4, UFL1, IRAK1, RPL6, PSMD3, TFRC, RPP30, TUBB2A, UTP6, HNRNPA1, THOC2, SLC25A13, STAG1, NDUFAF3, HYOU1, TRIM28, AGK, MYCBP2, SRRM2, TARS2,
ELOB, ACTB, NONO, SSR1, ASPH, RBM28, ACIN1, ATP1B3, TUBB4A, TUBA1A, SRSF1, ATP5MK, KHDRBS1, DNAJA2, RANBP9, GTF3C3, MCCC2, NOMO3, KDELR2, SYNGR1, GTF3C5, PTRH2, AP1G1, CFL1, RPL17,
PAXBP1, GNB2, SET, CHCHD6, BAG3, POLR2B, EDC3, GATAD2A, HSPA1L, IGF2BP3, PHLDB1, GCFC2, GNAL, DHX9, RPS14, GRPEL1, RAB7A, RPL22, UBE2S, CCDC85C, YBX3, RPLP2, RPL12, ADRM1, RPL18,
TMX1, STAT1, DDX27, DNAJC11, IKZF1, SKP1, PABPC1, RPL23A, HJURP, AMOT, CCDC47, NDUFS7, EIF4A1, LARS1, POLR2H, HNRNPAB, HDAC6, TMEM205, GCN1, SRPRB, ATP2A2, DKC1, MAT2A, PNKD, KRTCAP2,
TLR7, WBP2, GNB3, ADNP, TSSK6, CCT6A, RPL7, UTP14A, SLC25A6, CIAO2A, STIM2, THRAP3, TUBB2B, XPOT, MMS19, DNAJB11, BAG5, SMC4, SSR3, SLC25A33, MAST3, MTA2, PRPF6, RRP12, YWHAZ,
PPP2R5E, H3C2, UBC, TIMM50, IMMT, CLPX, HSPB1, STUB1, TM9SF2, SEC61A1, ZFR, TAB1, ETF1, HSPD1, GIGYF1, PCCA, RPL15, PNN, TIMM10, EEF1B2, RPS2, PSMC2, HSP90AB1, RPN2, RFT1,
RPL26, ATP5F1C, GID8, SNRPF, PPP2R1A, PI4KA, MAIP1, SMN2, PSMD2, GNA15, NUP93, DNAJA3, ATP2A3, BCLAF1, DARS1, PSMD6, TUBB, EIF3H, COX17, SV2A, RGS20, HNRNPA2B1, REC8, TRAFD1, RPL23,
WRNIP1, RPS4X, RAB5C, TXN, EIF2AK4, FAF2, DNAJB5, NOD1, CDC42EP1, FAM162A, CHCHD3, CEPT1, UBE2C, KPNB1, RFC3, SF3B1, SLC25A22, GLUD1, PHB2, SLC25A11, CPT2, DCP1A, SEC61B, XPO1, OBI1,
GANAB, EIF3B, ATP5PO, TAGLN2, BAZ1B, GEMIN2, VDAC1, TIMMDC1, SLC25A10, RPL19, SERBP1, LDHB, STOML2, CLTA, PIK3CG, SDF2L1, ATP1A1, EIPR1, SDF4, HNRNPD, SH3PXD2A, SACM1L, TUBB1, NDUFA8, MAD2L1,
MICOS13, NDUFS3, SLC25A12, PCCB, ATP5PF, M6PR, DNAJB6, SLC25A4, TMEM109, HSPH1, RAB11A, MAP3K6, RBM34, DNAJA4, CCDC117, TOMM22, CALCR, RPL35, GNB1, AGL, RPL10, PARP1, COPG1, UBR5, RPSA,
PHB1, TFIP11, WDR36, CHD4, HNRNPR, NADSYN1, STAT3, UTP4, VAPA, RBM14, SLC39A7, CCT3, SIRT6, NOP2, PGRMC2, SLC25A3, IPO7, CANX, NDUFA13, NUCLEOLIN, LMAN2, PES1, RHBDD2, BSG, TTF2,
GPRASP2, NUP98, MGME1, SF3B2, ARCN1, SMC3, UBE2N, WDR74, PMVK, TTC27, HAX1, RPL13, ESYT2, SNRPD2, SUGT1, TECR, VDAC2, DNAJC7, BAG4, SKP2, CCT5, HSPB8, HSD17B12, NUP133, H2BC7,
FAM186B, HSPA5, EIF2S1, RSL1D1, COPG2, HDAC11, HNRNPK, GYG1, DDX17, PTBP1, DNAJB2, BZW1, SLC25A18, STIP1, MCM7, MTHFD2, VAT1, RBBP7, DAD1, ATP5F1D, TUBA1B, GNAZ, HNRNPU, OSBPL8, MLF1,
ELOC, PDLIM7, WDR55, STIM1, MAGED2, CDIPT, ATP5MG, AGPS, RPS28, GTF3C6, AARSD1, SEC13, XPO5, FARSA, LYPLAL1, PPAN, DDX6, FAR1, KAT5, AKAP8L, COX6C, RPS3A, C1QBP, DHRS7B, INPPL1,
DHCR7, COPB1, ATXN2L, ALG1, WDR77, RPS13, HSPA8, XAB2, PPP2CB, UTP18, CSE1L, NOP56, ABCD3, TMEM33, PRKAA2, RAD23A, QARS, DDX20, ZNG1F, SETDB1, PCNA, YWHAB, SLC25A5, FNIP1, TP53,
RPL4, SDHA, ULK1, STAT2, AKAP8, RUVBL2, RPS23, SLC16A1, TTC1, PRKAG2, HSPA4, VIM, HNRNPH1, PPP2R5C, PRKAG1, MOS, SMC1A, SSBP1, DNAJB12, PPP6R1, MDN1, COX5A, PSMB6, CYFIP1, PHGDH,
ERLIN2, RPS16, KPNA2, SLC25A21, WDR6, TIMM13, LETM1, CCDC124, CALM1, YBX1, ST13, MARS1, DDX5, RPN1, IMPDH2, HNRNPDL, BCAP31, GRK6, HSPA2, PRKAA1, AGO2, HNRNPCL1, BAIAP2L1, YBX2, PPP6R3,
PML, DNAJA1, RAF1, GEMIN4, SFPQ, ZMYM2, SMARCD2, SLC1A5, TET3, HNRNPF, SEC16A, FOXK1, CLN6, RPL5, FANCD2, TUBB4B, RAB1B, EMD, ARL8A, CAPZA1, RPL36, CEBPZ, SSR4, SCAMP3, TNS2,
ECPAS, KLHL38, PHIP, NUP205, RBM22, IFIH1, NIPSNAP2

Link: http://www.ncbi.nlm.nih.gov/gene/8079
